Disease: intellectual developmental disorder, X-linked 107
Species: Homo sapiens
Database: GenCC gene-disease validity submissions
Identifier: MONDO:0049222

Genes (1):
- STEEP1 (STING1 ER exit protein 1): limited (x-linked, Ambry Genetics); moderate (x-linked, ClinGen) PMID:29374277 PMID:31822863
